beta-3 adrenergic receptor binding
Rattus norvegicus, Gene Ontology annotations

Binding to a beta-3 adrenergic receptor.

Identifier: GO:0031699
Parent terms: is a adrenergic receptor binding
Aspect: molecular function
Evidence codes: ISO sequence orthology

Genes annotated directly (2):
- Adrb3 (adrenoceptor beta 3): enables, ISO
- Arrdc3 (arrestin domain containing 3): enables, ISO
